cheilitis
Homo sapiens, Harmonizome dataset HPO Gene-Disease Associations

A lip disease characterized by the inflammation of the lips; which may include the perioral skin, the vermilion border and the labial mucosa. (Human Disease Ontology, DOID_1762)

Link: http://compbio.charite.de/hpoweb/showterm?id=HP:0100825
Set type: phenotype
Association: gene-phenotype associations by mapping disease genes to disease phenotypes
Measurement: association by data aggregation

Genes (13):
COL7A1, STAT1, HLCS, IL17F, CLEC7A, OCRL, CARD9, SLC46A1, TRAF3IP2, IL17RA, MBTPS2, SLC39A4, FERMT1
